Structure: synovium
Species: Mus musculus
Database: Alliance of Genome Resources curated wild-type expression
Identifier: EMAPA:37476
Parent terms: is a connective tissue
Aspect: anatomical structure

Genes expressed here (5):
- Timp2 (tissue inhibitor of metalloproteinase 2): (TS28, immunohistochemistry) PMID:11052264
- Hoxa11 (homeobox A11): (TS27, knock-in reporter) PMID:34010606; (TS28, knock-in reporter) PMID:34010606; 1 more
- Pcna (proliferating cell nuclear antigen): (TS28, immunohistochemistry) PMID:31231364
- Hoxd11 (homeobox D11): (TS28, RNA in situ) PMID:34010606
- Hoxc11 (homeobox C11): (TS28, RNA in situ) PMID:34010606
